SRP9
Homo sapiens, miEAA, NPInter mature

microRNAs (127):
- hsa-miR-100-3p
- hsa-miR-124-3p
- hsa-miR-1245a
- hsa-miR-125b-2-3p
- hsa-miR-1264
- hsa-miR-1275
- hsa-miR-128-3p
- hsa-miR-1283
- hsa-miR-1284
- hsa-miR-1293
- hsa-miR-1323
- hsa-miR-1324
- hsa-miR-136-3p
- hsa-miR-140-3p
- hsa-miR-142-3p
- hsa-miR-145-3p
- hsa-miR-146a-3p
- hsa-miR-146b-3p
- hsa-miR-15b-3p
- hsa-miR-181b-5p
- hsa-miR-181d-5p
- hsa-miR-186-3p
- hsa-miR-188-3p
- hsa-miR-193b-3p
- hsa-miR-196a-3p
- hsa-miR-196b-3p
- hsa-miR-200b-3p
- hsa-miR-205-3p
- hsa-miR-2054
- hsa-miR-2115-3p
- hsa-miR-212-3p
- hsa-miR-216a-3p
- hsa-miR-216b-5p
- hsa-miR-27b-3p
- hsa-miR-28-3p
- hsa-miR-29b-2-5p
- hsa-miR-300
- hsa-miR-302b-3p
- hsa-miR-302c-3p
- hsa-miR-302d-3p
- hsa-miR-30a-3p
- hsa-miR-30d-3p
- hsa-miR-30e-3p
- hsa-miR-3119
- hsa-miR-3143
- hsa-miR-3145-3p
- hsa-miR-3148
- hsa-miR-3156-5p
- hsa-miR-3189-3p
- hsa-miR-3190-5p
- hsa-miR-323a-3p
- hsa-miR-324-3p
- hsa-miR-329-3p
- hsa-miR-330-3p
- hsa-miR-337-3p
- hsa-miR-338-3p
- hsa-miR-33b-3p
- hsa-miR-362-3p
- hsa-miR-365a-3p
- hsa-miR-371a-3p
- hsa-miR-374a-3p
- hsa-miR-375-3p
- hsa-miR-376a-5p
- hsa-miR-377-3p
- hsa-miR-381-3p
- hsa-miR-421
- hsa-miR-425-3p
- hsa-miR-4263
- hsa-miR-4277
- hsa-miR-4299
- hsa-miR-4307
- hsa-miR-4315
- hsa-miR-452-3p
- hsa-miR-485-3p
- hsa-miR-494-3p
- hsa-miR-501-3p
- hsa-miR-502-3p
- hsa-miR-513a-3p
- hsa-miR-513b-5p
- hsa-miR-515-3p
- hsa-miR-516a-3p
- hsa-miR-516b-3p
- hsa-miR-519e-3p
- hsa-miR-526b-3p
- hsa-miR-532-3p
- hsa-miR-543
- hsa-miR-548a-5p
- hsa-miR-548b-3p
- hsa-miR-548c-3p
- hsa-miR-548d-3p
- hsa-miR-548h-5p
- hsa-miR-548i
- hsa-miR-548j-5p
- hsa-miR-548l
- hsa-miR-548n
- hsa-miR-548o-3p
- hsa-miR-548w
- hsa-miR-551b-3p
- hsa-miR-556-3p
- hsa-miR-559
- hsa-miR-570-3p
- hsa-miR-578
- hsa-miR-580-3p
- hsa-miR-586
- hsa-miR-589-3p
- hsa-miR-593-3p
- hsa-miR-603
- hsa-miR-605-5p
- hsa-miR-607
- hsa-miR-616-3p
- hsa-miR-617
- hsa-miR-629-3p
- hsa-miR-635
- hsa-miR-655-3p
- hsa-miR-664a-3p
- hsa-miR-675-3p
- hsa-miR-7-1-3p
- hsa-miR-7-2-3p
- hsa-miR-708-3p
- hsa-miR-766-3p
- hsa-miR-767-3p
- hsa-miR-873-5p
- hsa-miR-875-3p
- hsa-miR-876-3p
- hsa-miR-877-3p
- hsa-miR-888-3p
- hsa-miR-9-3p
